PI4KA (phosphatidylinositol 4-kinase alpha)
Homo sapiens, KEA3, prePPI library

Content: binding partners predicted by PrePPI

Interacting proteins (246):
ABCD1 ACACA ACACB ACADVL ACLY ACOX1 ACOX2 ACOX3 ACSL5 ACSL6 ADCY9 ADIPOR2 ADNP AGK AGPAT1 AGPAT3 AGPAT5 AKT1 AKT2 ALG12 ALMS1 APBA2 ATP1A1 BAG6 BRCA1
C8orf33 CA8 CAB39 CAB39L CD4 CD7 CD81 CDS1 CDS2 CHKA CHKB CHPT1 CPT1A CPT2 CRAT CYB5R1 CYB5R3 DBN1 DGAT1 DGKD DGKE DPM1 DPM2 DPM3 DRD1
DRD2 DVL1 DYNC1H1 ECH1 ECHS1 ECI1 EGFR ERBB2 ESR1 ESR2 ETFDH EXOC4 FASN FIG4 FITM2 FN1 GAB2 GALR2 GBA2 GFI1 GNAQ GNAS GNB1 GNPAT GPAA1
GPAM GRB2 GSK3B GSN HACL1 HADHB HEXB HOMER1 HRAS HSD17B4 HSP90AA1 HTR2A HTT IMPA1 IP6K1 IP6K2 IP6K3 IRS1 IRS2 ISYNA1 LPCAT1 LPCAT3 LPCAT4 LPGAT1 LPIN1
MAPK1 MBOAT1 MBOAT2 MBOAT7 MLYCD MPPE1 MRPL1 MRPL44 MTNR1B MTOR NFASC NR1H2 NR1H3 OCRL PC PCYT1A PCYT2 PDGFA PDGFB PEX13 PEX5 PGAP1 PGAP2 PGAP3 PGS1
PI4K2A PI4KAP1 PI4KAP2 PI4KB PIGA PIGB PIGG PIGH PIGK PIGL PIGM PIGN PIGO PIGP PIGQ PIGS PIGT PIGV PIGW PIGX PIGZ PIK3C2A PIK3C2B PIK3C2G PIK3C3
PIK3CA PIK3CB PIK3CD PIK3CG PIK3R1 PIK3R2 PIKFYVE PIP4K2A PIP4K2B PIP4K2C PIP5K1A PIP5K1B PIP5K1C PIPSL PISD PITPNA PITPNM3 PLA2G15 PLA2G6 PLCB1 PLCE1 PLCG1 PLCG2 PLD1 PLD2
PLPPR4 PNPLA3 PNPLA6 PPARA PPARD PPARGC1A PPP2R1A PRKAA1 PRKAB1 PRKAB2 PRKAG2 PRKCA PRKCZ PRPF8 PSEN1 PTDSS1 PTDSS2 PTEN PTK2 PTK2B PTPN11 RAB5A RAPGEF2 RBL2 RNF10
RPS6KB1 SACM1L SCAP SELENOI SERINC1 SERINC5 SGMS1 SIRT1 SLC25A20 SLC27A1 SMG1 SMPD1 SNAP25 SOAT1 SOAT2 SORT1 SPAG5 SPHK2 SPTAN1 SPTBN1 SPTBN2 SPTBN4 SPTLC2 STAT3 STK11
STRADA STRN4 SYK SYNCRIP SYNJ2 TAFAZZIN TNNT1 TOP2A TRRAP TSC1 TSC2 TTC7B VCP YWHAB YWHAE YWHAG YWHAH YWHAQ YWHAZ ZBED4 ZWINT
